Organism: Homo sapiens
Source: ChEA3 tissue library, other lower GI
Content: genes co-expressed with the factor in samples of this tissue

Co-expressed genes (300):
PRAF2, LDOC1, EMP3, RTL8C, TGFB1I1, TSPAN4, RRAS, PDLIM4, VAMP5, PPP1R14A, CAVIN3, AP2A1, FXYD1, LY6E, CD99, RTL8A, GPR137, IFI27L2, AKT1S1, COX7A1, SELENOM, TMEM256-PLSCR3, ADISSP, RAMP1, LINC02572,
SF3A2, RAB24, HCFC1R1, PKIG, RNH1, RAB34, F10, AIP, DRAP1, PALM, GYPC, ZNF581, RBP1, RNF25, RP11-231P20.6, UBXN1, PEMT, YIF1A, RARRES2, RPL18, SNHG32, GPX7, ARID5A, SNAPC2, SERPINF1,
IFITM1, TCEA2, IFITM2, OXA1L, RABAC1, DTX1, PTN, DNAJC4, SSBP4, APOBEC3C, CDIP1, C12orf57, DCTN3, CUEDC2, ST6GALNAC4, RPS15A, STING1, HSPB1, EEFSEC, RNASEH2C, APOC1, NOB1, SNAP47, CPT1C, ERCC1,
FLYWCH2, A1BG, RPL29, DDAH2, CACNB3, CCM2, PDLIM2, TMEM175, HOXD11, FKBP11, CCDC85B, RP11-196G11.1, SYNGR1, TMED1, RIN1, AP2S1, RAB3IL1, COPS6, TADA3, OSBPL5, NUBP2, TMEM39B, PLOD3, FXYD5, SEC61B,
PIN1, UBL7, PLTP, EIF3G, HAAO, MYG1, AVPI1, SIVA1, RPLP2, DLGAP4, AC012314.1, AC012314.2, AC012314.3, AC012314.4, AC012314.5, AC012314.6, NPC2, RPL18A, MAD2L2, STOML2, RHOG, CCS, MLST8, BAD, IFITM3,
APBB1, FAH, C1QTNF1, ZNF703, MRPS24, CUTA, NAT14, SSR2, RPS5, PRMT1, S100A6, CLEC3B, SF3B4, CDC42EP2, DAPK3, B3GAT3, CARD9, LRPAP1, MRPL4, DPM2, UROD, S100A16, B3GALT6, STMN3, ISLR,
CD248, ISOC2, TXN2, STX10, WDR83OS, PODNL1, MPV17, IKBKG, NCKAP5L, CPZ, NPRL2, JOSD2, HIGD2A, TIMM13, ECSIT, APOE, TCEAL3, TAFA5, RPLP1, CRTC1, CLEC11A, SNX17, AC007325.4, TMEM161A, NFKBIL1,
FIBP, HOMER3, POMGNT2, USE1, NHP2, RPS12, ARL2, WBP1, C1QTNF4, BANF1, CALHM2, SNRPD2, SLC15A3, UQCRH, RNASEK, HAX1, RPS8, NTMT1, HARS1, PPDPF, G6PC3, SNRPA, RPL19, SLC25A6, NUMBL,
BBLN, NSMCE1, CSNK2B, GET3, ANKRD13B, NPM3, JAGN1, PLD3, PNKD, RPS23, RPS13, NRM, DNAJC30, NDUFAF3, THY1, POLR2F, IGFBP6, EEF1D, FZD2, SUPT4H1, SIX5, MANBAL, SAMD11, PRCC, ACD,
FAM89B, TMEM204, HSPB2-C11orf52, SGTA, RPL10, RGS10, OAZ2, LAMTOR1, LRFN4, DNPH1, RPL24, PPIH, TIMP1, ATOX1, ASMTL, GSTM5, MRPS18B, AC027612.6, EBF4, NDUFB10, PDLIM7, PCIF1, KDELR1, NBDY, BCKDK,
TUBG2, REM1, B4GAT1, COPZ2, ENG, POLR2E, THG1L, PPP5C, PFDN5, TSSC4, ABHD14A, ZNF428, PDE4A, RPL8, PRRT1, PSMD8, PLCD1, PKN1, MRPL34, WHR1, AKR1B1, PYCARD, UQCC2, LMF2, ESS2,
DGCR6L, BACC1, PRDX2, SEZ6L2, WDR18, WDR46, P3H3, GPS1, CSDC2, MPG, SPATC1L, CYB5R3, RPL36, TSPAN9, MAP1S, SOX15, MNT, RPS17, KCTD17, IFI35, ATP5PO, SNX21, NKIRAS2, RTN2, ZNF358

Transcription factor: ZNF385A (zinc finger protein 385A)
